Organism: Caenorhabditis elegans
Source: WormEnrichr library GO Biological Process GeneRIF Predicted zscore
Set type: genes predicted for the term from their co-expression with genes already linked to it

Genes (200):
afd-1, agr-1, ajm-1, alg-1, apb-1, apl-1, arrd-25, arrd-4, asd-2, atf-2, atf-6, atg-2, attf-4, bed-2, bet-2, C05A9.2, C05E11.3, C06B8.7, C08F1.11, C16H3.3, C17H11.6, C34F6.9, C35E7.4, C52B9.8, casc-3,
cbp-1, cdh-3, cdh-9, ced-11, ceh-20, ceh-27, ceh-34, ceh-6, cest-17, cfz-2, chd-3, chd-7, chts-1, coh-1, crb-1, cst-1, cutl-28, cwn-2, daf-19, ddr-1, ddr-2, dep-1, dex-1, dgn-1, din-1,
dlg-1, dpy-21, dpy-22, dpy-27, dsh-1, dys-1, eat-16, ebax-1, egl-30, egl-46, epc-1, eri-12, eya-1, F09C8.2, F10G8.8, F11D5.1, F14B4.1, F20C5.6, F33E2.5, F33G12.6, F46H5.4, F47G4.4, F52G3.1, F53B3.5, F57A8.1,
F57G12.1, F59C12.3, faxc-1, flcn-1, fln-2, frm-2, ftt-2, gei-4, gldi-4, gogo-1, grdn-1, hlb-1, hmr-1, hpk-1, ifa-3, igcm-1, igcm-3, ina-1, inx-5, jmjd-3.1, K01A2.3, K09F5.6, kal-1, ldb-1, let-19,
let-526, lgl-1, lin-17, lin-59, lin-66, lit-1, lrch-1, lron-11, M03D4.4, mab-20, madd-2, magu-2, mec-8, mig-10, mig-13, mig-15, mig-38, miz-1, mps-2, myrf-2, nab-1, ncam-1, ncx-3, nhr-25, nhr-46,
nlr-1, nra-3, nsy-1, nsy-4, osg-1, pat-9, pha-4, plx-2, pptr-1, pqn-80, pros-1, ptp-1, ptp-3, ptr-25, ptrn-1, pxd-1, R03H10.2, R148.5, rga-2, rho-1, rig-1, rsf-1, sax-3, scd-1, sdn-1,
set-19, shn-1, skr-21, sma-9, somi-1, sor-1, spc-1, sto-1, sup-12, sup-26, sup-37, syd-2, syd-9, syg-2, sym-2, T09B4.5, T19C4.1, T26C12.3, tag-278, tbx-2, ten-1, tlp-1, toca-1, tsp-17, ttx-1,
ttyh-1, twf-2, unc-112, unc-115, unc-44, unc-5, unc-6, unc-70, unc-73, unc-83, unc-84, vab-23, vab-3, vav-1, W03G11.4, W04A8.4, W06H8.6, Y67D8C.9, Y75B8A.6, zag-1, zfp-1, zig-10, ZK287.1, ZK512.1, ztf-6

Set: epidermal cell differentiation (GO:0009913)
